Disease: mucormycosis
Species: Drosophila melanogaster
Database: Alliance of Genome Resources disease annotations
Description: An opportunistic mycosis that results in fungal infection located in sinuses, located in brain, or located in lungs of immunocompromised people, has material basis in Mucorales molds.
Identifier: DOID:8485
Synonyms: disseminated mucormycosis; mucormycoses
Parent terms: is a opportunistic mycosis; is a Zygomycosis
Evidence codes: IEA electronic annotation

Associated genes (1):
- glob1 (globin 1): implicated via orthology, IEA based on HBB (Hsa)
